PRRG3 (Homo sapiens): relations recorded in MSigDB transcription factor motif sets

PRRG3 has its expression controlled by ETS2; MAZ; NFIL3.